Organism: Homo sapiens
Source: miEAA, GO Annotations indirect mature

microRNAs (952):
hsa-let-7a-5p hsa-let-7b-5p hsa-let-7c-5p hsa-let-7d-5p hsa-let-7e-5p hsa-let-7f-5p hsa-let-7g-5p hsa-let-7i-5p hsa-miR-1-3p hsa-miR-101-3p hsa-miR-101-5p hsa-miR-103a-3p hsa-miR-105-5p hsa-miR-106a-3p hsa-miR-106a-5p hsa-miR-106b-5p hsa-miR-107 hsa-miR-10a-5p hsa-miR-10b-5p hsa-miR-1197 hsa-miR-1199-3p hsa-miR-122-5p hsa-miR-1224-3p hsa-miR-1226-3p hsa-miR-1233-3p
hsa-miR-1233-5p hsa-miR-1234-3p hsa-miR-1236-3p hsa-miR-1238-3p hsa-miR-124-3p hsa-miR-124-5p hsa-miR-1244 hsa-miR-1247-3p hsa-miR-1250-3p hsa-miR-1258 hsa-miR-125a-3p hsa-miR-125a-5p hsa-miR-125b-5p hsa-miR-1261 hsa-miR-1262 hsa-miR-1264 hsa-miR-1271-5p hsa-miR-1272 hsa-miR-1273h-5p hsa-miR-1275 hsa-miR-1276 hsa-miR-1277-5p hsa-miR-1278 hsa-miR-1279 hsa-miR-128-3p
hsa-miR-1285-3p hsa-miR-1286 hsa-miR-1289 hsa-miR-129-5p hsa-miR-1294 hsa-miR-1296-3p hsa-miR-1296-5p hsa-miR-1297 hsa-miR-1301-3p hsa-miR-1302 hsa-miR-1304-3p hsa-miR-1306-5p hsa-miR-1307-3p hsa-miR-130a-3p hsa-miR-130b-3p hsa-miR-130b-5p hsa-miR-1321 hsa-miR-1322 hsa-miR-1323 hsa-miR-133a-3p hsa-miR-1343-3p hsa-miR-1343-5p hsa-miR-136-5p hsa-miR-139-5p hsa-miR-140-3p
hsa-miR-140-5p hsa-miR-141-5p hsa-miR-142-3p hsa-miR-142-5p hsa-miR-143-3p hsa-miR-143-5p hsa-miR-1470 hsa-miR-147a hsa-miR-148a-3p hsa-miR-148b-3p hsa-miR-149-3p hsa-miR-149-5p hsa-miR-150-5p hsa-miR-151a-5p hsa-miR-152-3p hsa-miR-153-5p hsa-miR-155-5p hsa-miR-15a-5p hsa-miR-15b-5p hsa-miR-16-5p hsa-miR-17-3p hsa-miR-17-5p hsa-miR-181a-5p hsa-miR-181b-5p hsa-miR-181c-5p
hsa-miR-181d-5p hsa-miR-1825 hsa-miR-1827 hsa-miR-183-5p hsa-miR-184 hsa-miR-185-3p hsa-miR-185-5p hsa-miR-186-3p hsa-miR-186-5p hsa-miR-18a-5p hsa-miR-1908-5p hsa-miR-1909-3p hsa-miR-190a-3p hsa-miR-190a-5p hsa-miR-190b-5p hsa-miR-191-5p hsa-miR-1910-3p hsa-miR-1910-5p hsa-miR-1911-3p hsa-miR-1911-5p hsa-miR-1913 hsa-miR-1914-5p hsa-miR-1915-5p hsa-miR-192-5p hsa-miR-193b-3p
hsa-miR-193b-5p hsa-miR-195-5p hsa-miR-196b-5p hsa-miR-197-3p hsa-miR-1972 hsa-miR-1976 hsa-miR-199a-5p hsa-miR-199b-5p hsa-miR-19a-3p hsa-miR-19a-5p hsa-miR-19b-1-5p hsa-miR-19b-2-5p hsa-miR-19b-3p hsa-miR-200c-5p hsa-miR-203b-3p hsa-miR-204-3p hsa-miR-204-5p hsa-miR-205-3p hsa-miR-205-5p hsa-miR-208a-5p hsa-miR-208b-5p hsa-miR-20a-3p hsa-miR-20a-5p hsa-miR-20b-3p hsa-miR-20b-5p
hsa-miR-21-5p hsa-miR-210-3p hsa-miR-211-5p hsa-miR-2110 hsa-miR-2114-5p hsa-miR-2115-3p hsa-miR-214-3p hsa-miR-214-5p hsa-miR-215-3p hsa-miR-215-5p hsa-miR-216a-3p hsa-miR-216b-3p hsa-miR-217-5p hsa-miR-218-5p hsa-miR-219a-2-3p hsa-miR-219a-5p hsa-miR-219b-3p hsa-miR-221-5p hsa-miR-222-3p hsa-miR-224-5p hsa-miR-2276-3p hsa-miR-2276-5p hsa-miR-2278 hsa-miR-23a-3p hsa-miR-23a-5p
hsa-miR-23b-3p hsa-miR-23b-5p hsa-miR-24-3p hsa-miR-2467-3p hsa-miR-25-3p hsa-miR-25-5p hsa-miR-26a-5p hsa-miR-26b-5p hsa-miR-27a-3p hsa-miR-27b-3p hsa-miR-296-3p hsa-miR-297 hsa-miR-29a-3p hsa-miR-29c-3p hsa-miR-301a-3p hsa-miR-301b-3p hsa-miR-302a-3p hsa-miR-302a-5p hsa-miR-302b-3p hsa-miR-302c-3p hsa-miR-302c-5p hsa-miR-302d-3p hsa-miR-302e hsa-miR-302f hsa-miR-3064-3p
hsa-miR-3065-3p hsa-miR-3074-3p hsa-miR-30a-3p hsa-miR-30a-5p hsa-miR-30b-3p hsa-miR-30b-5p hsa-miR-30c-1-3p hsa-miR-30c-2-3p hsa-miR-30c-5p hsa-miR-30d-5p hsa-miR-30e-3p hsa-miR-30e-5p hsa-miR-31-5p hsa-miR-3119 hsa-miR-3120-3p hsa-miR-3122 hsa-miR-3123 hsa-miR-3124-3p hsa-miR-3125 hsa-miR-3127-3p hsa-miR-3133 hsa-miR-3135b hsa-miR-3148 hsa-miR-3149 hsa-miR-3150a-3p
hsa-miR-3150b-3p hsa-miR-3152-3p hsa-miR-3154 hsa-miR-3161 hsa-miR-3162-5p hsa-miR-3174 hsa-miR-3175 hsa-miR-3179 hsa-miR-3184-3p hsa-miR-3185 hsa-miR-3187-3p hsa-miR-3187-5p hsa-miR-3189-5p hsa-miR-3190-3p hsa-miR-3190-5p hsa-miR-3191-3p hsa-miR-3192-5p hsa-miR-3198 hsa-miR-32-3p hsa-miR-32-5p hsa-miR-3201 hsa-miR-3202 hsa-miR-320a-3p hsa-miR-320e hsa-miR-324-3p
hsa-miR-325 hsa-miR-326 hsa-miR-329-3p hsa-miR-330-5p hsa-miR-331-3p hsa-miR-335-3p hsa-miR-335-5p hsa-miR-338-5p hsa-miR-339-5p hsa-miR-33a-3p hsa-miR-33a-5p hsa-miR-33b-5p hsa-miR-340-3p hsa-miR-340-5p hsa-miR-342-3p hsa-miR-345-3p hsa-miR-346 hsa-miR-34a-5p hsa-miR-34c-5p hsa-miR-3606-3p hsa-miR-3606-5p hsa-miR-3609 hsa-miR-361-3p hsa-miR-361-5p hsa-miR-3612
hsa-miR-3616-3p hsa-miR-3617-3p hsa-miR-3619-5p hsa-miR-362-3p hsa-miR-362-5p hsa-miR-3622a-3p hsa-miR-3622b-3p hsa-miR-3622b-5p hsa-miR-363-3p hsa-miR-363-5p hsa-miR-3652 hsa-miR-3658 hsa-miR-365a-3p hsa-miR-365b-3p hsa-miR-3663-5p hsa-miR-3664-3p hsa-miR-3665 hsa-miR-3666 hsa-miR-3667-3p hsa-miR-367-3p hsa-miR-3671 hsa-miR-3672 hsa-miR-3674 hsa-miR-3675-3p hsa-miR-3680-3p
hsa-miR-3681-3p hsa-miR-3681-5p hsa-miR-3689a-3p hsa-miR-3689a-5p hsa-miR-3689b-3p hsa-miR-3689b-5p hsa-miR-3689c hsa-miR-3689d hsa-miR-3689e hsa-miR-3689f hsa-miR-3691-3p hsa-miR-3691-5p hsa-miR-3692-3p hsa-miR-370-5p hsa-miR-3714 hsa-miR-371a-5p hsa-miR-371b-5p hsa-miR-372-3p hsa-miR-372-5p hsa-miR-373-3p hsa-miR-373-5p hsa-miR-374a-3p hsa-miR-375-3p hsa-miR-376b-5p hsa-miR-376c-5p
hsa-miR-377-3p hsa-miR-377-5p hsa-miR-378a-3p hsa-miR-382-3p hsa-miR-383-3p hsa-miR-3910 hsa-miR-3913-5p hsa-miR-3914 hsa-miR-3916 hsa-miR-3918 hsa-miR-3919 hsa-miR-3925-3p hsa-miR-3926 hsa-miR-3927-3p hsa-miR-3928-5p hsa-miR-3929 hsa-miR-3938 hsa-miR-3942-3p hsa-miR-3943 hsa-miR-3944-5p hsa-miR-3945 hsa-miR-3973 hsa-miR-3978 hsa-miR-411-5p hsa-miR-421
hsa-miR-424-5p hsa-miR-425-5p hsa-miR-4252 hsa-miR-4253 hsa-miR-4257 hsa-miR-4266 hsa-miR-4271 hsa-miR-4272 hsa-miR-4279 hsa-miR-4282 hsa-miR-4283 hsa-miR-4284 hsa-miR-4292 hsa-miR-4293 hsa-miR-4294 hsa-miR-4295 hsa-miR-4298 hsa-miR-4300 hsa-miR-4305 hsa-miR-4306 hsa-miR-4307 hsa-miR-4308 hsa-miR-4309 hsa-miR-431-5p hsa-miR-4311
hsa-miR-4314 hsa-miR-4319 hsa-miR-4323 hsa-miR-4324 hsa-miR-4325 hsa-miR-4418 hsa-miR-4424 hsa-miR-4430 hsa-miR-4433a-3p hsa-miR-4435 hsa-miR-4436b-3p hsa-miR-4436b-5p hsa-miR-4438 hsa-miR-4446-5p hsa-miR-4447 hsa-miR-4451 hsa-miR-4455 hsa-miR-4458 hsa-miR-4465 hsa-miR-4466 hsa-miR-4467 hsa-miR-4469 hsa-miR-4470 hsa-miR-4472 hsa-miR-4473
hsa-miR-4476 hsa-miR-4478 hsa-miR-448 hsa-miR-4480 hsa-miR-4481 hsa-miR-4489 hsa-miR-4492 hsa-miR-4493 hsa-miR-4498 hsa-miR-449b-3p hsa-miR-4500 hsa-miR-450a-1-3p hsa-miR-450a-2-3p hsa-miR-450b-5p hsa-miR-4510 hsa-miR-4517 hsa-miR-4519 hsa-miR-451b hsa-miR-452-5p hsa-miR-4524a-5p hsa-miR-4524b-5p hsa-miR-4525 hsa-miR-4530 hsa-miR-4533 hsa-miR-4534
hsa-miR-4536-5p hsa-miR-4537 hsa-miR-454-3p hsa-miR-454-5p hsa-miR-455-3p hsa-miR-4632-3p hsa-miR-4632-5p hsa-miR-4634 hsa-miR-4635 hsa-miR-4637 hsa-miR-4638-5p hsa-miR-4644 hsa-miR-4645-5p hsa-miR-4646-5p hsa-miR-4648 hsa-miR-4649-3p hsa-miR-4650-5p hsa-miR-4651 hsa-miR-4653-3p hsa-miR-4659a-5p hsa-miR-4659b-5p hsa-miR-4660 hsa-miR-4665-5p hsa-miR-4666b hsa-miR-4667-3p
hsa-miR-4667-5p hsa-miR-4668-5p hsa-miR-4671-3p hsa-miR-4673 hsa-miR-4676-3p hsa-miR-4677-3p hsa-miR-4679 hsa-miR-4680-5p hsa-miR-4681 hsa-miR-4683 hsa-miR-4684-5p hsa-miR-4689 hsa-miR-4691-3p hsa-miR-4695-5p hsa-miR-4700-5p hsa-miR-4701-3p hsa-miR-4701-5p hsa-miR-4703-3p hsa-miR-4716-3p hsa-miR-4716-5p hsa-miR-4717-5p hsa-miR-4720-3p hsa-miR-4722-3p hsa-miR-4722-5p hsa-miR-4723-5p
hsa-miR-4724-5p hsa-miR-4725-3p hsa-miR-4726-3p hsa-miR-4727-5p hsa-miR-4728-5p hsa-miR-4731-5p hsa-miR-4732-3p hsa-miR-4732-5p hsa-miR-4733-3p hsa-miR-4735-5p hsa-miR-4739 hsa-miR-4742-5p hsa-miR-4745-5p hsa-miR-4746-3p hsa-miR-4747-5p hsa-miR-4753-3p hsa-miR-4753-5p hsa-miR-4755-5p hsa-miR-4756-3p hsa-miR-4756-5p hsa-miR-4758-3p hsa-miR-4760-3p hsa-miR-4767 hsa-miR-4768-3p hsa-miR-4768-5p
hsa-miR-4769-3p hsa-miR-4772-3p hsa-miR-4775 hsa-miR-4776-3p hsa-miR-4777-5p hsa-miR-4778-3p hsa-miR-4779 hsa-miR-4780 hsa-miR-4781-3p hsa-miR-4784 hsa-miR-4786-5p hsa-miR-4791 hsa-miR-4793-5p hsa-miR-4794 hsa-miR-4795-5p hsa-miR-4796-3p hsa-miR-4804-3p hsa-miR-483-3p hsa-miR-483-5p hsa-miR-484 hsa-miR-485-3p hsa-miR-485-5p hsa-miR-486-3p hsa-miR-488-3p hsa-miR-491-5p
hsa-miR-494-3p hsa-miR-495-3p hsa-miR-495-5p hsa-miR-497-3p hsa-miR-497-5p hsa-miR-499b-5p hsa-miR-5001-3p hsa-miR-5001-5p hsa-miR-5003-3p hsa-miR-5006-3p hsa-miR-500a-3p hsa-miR-500b-3p hsa-miR-500b-5p hsa-miR-501-5p hsa-miR-5010-3p hsa-miR-5010-5p hsa-miR-5011-3p hsa-miR-5011-5p hsa-miR-502-5p hsa-miR-503-5p hsa-miR-504-3p hsa-miR-5047 hsa-miR-505-5p hsa-miR-506-3p hsa-miR-507
hsa-miR-508-5p hsa-miR-5089-3p hsa-miR-5089-5p hsa-miR-509-3-5p hsa-miR-509-3p hsa-miR-509-5p hsa-miR-510-5p hsa-miR-512-3p hsa-miR-512-5p hsa-miR-513a-3p hsa-miR-513a-5p hsa-miR-513c-3p hsa-miR-516b-5p hsa-miR-5186 hsa-miR-5189-3p hsa-miR-5189-5p hsa-miR-518d-5p hsa-miR-518e-5p hsa-miR-518f-5p hsa-miR-5193 hsa-miR-5196-5p hsa-miR-5197-3p hsa-miR-5197-5p hsa-miR-519a-3p hsa-miR-519a-5p
hsa-miR-519b-3p hsa-miR-519b-5p hsa-miR-519c-3p hsa-miR-519c-5p hsa-miR-519d-3p hsa-miR-520a-3p hsa-miR-520b-3p hsa-miR-520c-3p hsa-miR-520c-5p hsa-miR-520d-3p hsa-miR-520d-5p hsa-miR-520e-3p hsa-miR-520g-3p hsa-miR-520h hsa-miR-522-5p hsa-miR-523-5p hsa-miR-524-5p hsa-miR-526a-5p hsa-miR-526b-3p hsa-miR-526b-5p hsa-miR-539-3p hsa-miR-542-3p hsa-miR-544b hsa-miR-545-3p hsa-miR-548a-3p
hsa-miR-548a-5p hsa-miR-548ab hsa-miR-548ac hsa-miR-548ad-5p hsa-miR-548ae-3p hsa-miR-548ae-5p hsa-miR-548ah-3p hsa-miR-548ah-5p hsa-miR-548aj-3p hsa-miR-548aj-5p hsa-miR-548ak hsa-miR-548am-3p hsa-miR-548am-5p hsa-miR-548an hsa-miR-548ap-5p hsa-miR-548aq-3p hsa-miR-548aq-5p hsa-miR-548ar-3p hsa-miR-548ar-5p hsa-miR-548as-3p hsa-miR-548as-5p hsa-miR-548at-5p hsa-miR-548au-3p hsa-miR-548au-5p hsa-miR-548av-3p
hsa-miR-548av-5p hsa-miR-548ay-5p hsa-miR-548az-3p hsa-miR-548az-5p hsa-miR-548b-5p hsa-miR-548bb-3p hsa-miR-548bb-5p hsa-miR-548c-3p hsa-miR-548c-5p hsa-miR-548d-3p hsa-miR-548d-5p hsa-miR-548e-3p hsa-miR-548f-3p hsa-miR-548f-5p hsa-miR-548g-5p hsa-miR-548h-3p hsa-miR-548h-5p hsa-miR-548i hsa-miR-548j-3p hsa-miR-548j-5p hsa-miR-548k hsa-miR-548l hsa-miR-548o-3p hsa-miR-548o-5p hsa-miR-548p
hsa-miR-548s hsa-miR-548t-5p hsa-miR-548u hsa-miR-548w hsa-miR-548x-3p hsa-miR-548x-5p hsa-miR-548y hsa-miR-548z hsa-miR-550a-3p hsa-miR-552-5p hsa-miR-557 hsa-miR-5571-5p hsa-miR-558 hsa-miR-5580-3p hsa-miR-5582-3p hsa-miR-5582-5p hsa-miR-5583-3p hsa-miR-5588-3p hsa-miR-5589-5p hsa-miR-559 hsa-miR-5590-3p hsa-miR-5590-5p hsa-miR-5591-5p hsa-miR-5680 hsa-miR-5681a
hsa-miR-5688 hsa-miR-5690 hsa-miR-5693 hsa-miR-5697 hsa-miR-5698 hsa-miR-5699-5p hsa-miR-574-5p hsa-miR-577 hsa-miR-578 hsa-miR-580-3p hsa-miR-582-5p hsa-miR-587 hsa-miR-588 hsa-miR-590-3p hsa-miR-599 hsa-miR-600 hsa-miR-606 hsa-miR-607 hsa-miR-6074 hsa-miR-608 hsa-miR-6083 hsa-miR-6085 hsa-miR-6086 hsa-miR-612 hsa-miR-6124
hsa-miR-6127 hsa-miR-6129 hsa-miR-6130 hsa-miR-6131 hsa-miR-6132 hsa-miR-6133 hsa-miR-6134 hsa-miR-615-3p hsa-miR-616-5p hsa-miR-6165 hsa-miR-619-5p hsa-miR-623 hsa-miR-624-5p hsa-miR-625-3p hsa-miR-625-5p hsa-miR-627-3p hsa-miR-628-3p hsa-miR-637 hsa-miR-642a-5p hsa-miR-643 hsa-miR-646 hsa-miR-6499-3p hsa-miR-650 hsa-miR-6501-3p hsa-miR-6502-3p
hsa-miR-6506-5p hsa-miR-6509-3p hsa-miR-6509-5p hsa-miR-6510-5p hsa-miR-6511a-5p hsa-miR-6511b-5p hsa-miR-6512-3p hsa-miR-6513-3p hsa-miR-6513-5p hsa-miR-6514-3p hsa-miR-6514-5p hsa-miR-6516-5p hsa-miR-652-5p hsa-miR-654-3p hsa-miR-656-3p hsa-miR-657 hsa-miR-658 hsa-miR-660-3p hsa-miR-663a hsa-miR-664a-3p hsa-miR-664a-5p hsa-miR-665 hsa-miR-670-3p hsa-miR-670-5p hsa-miR-6716-5p
hsa-miR-6720-3p hsa-miR-6720-5p hsa-miR-6722-3p hsa-miR-6726-5p hsa-miR-6727-3p hsa-miR-6730-5p hsa-miR-6731-5p hsa-miR-6732-3p hsa-miR-6732-5p hsa-miR-6733-3p hsa-miR-6734-3p hsa-miR-6735-5p hsa-miR-6736-5p hsa-miR-6740-3p hsa-miR-6741-3p hsa-miR-6742-3p hsa-miR-6745 hsa-miR-6746-3p hsa-miR-6747-3p hsa-miR-6749-3p hsa-miR-675-5p hsa-miR-6751-5p hsa-miR-6752-5p hsa-miR-6755-3p hsa-miR-6756-3p
hsa-miR-6756-5p hsa-miR-6758-5p hsa-miR-676-5p hsa-miR-6760-5p hsa-miR-6761-5p hsa-miR-6763-5p hsa-miR-6765-3p hsa-miR-6766-5p hsa-miR-6770-3p hsa-miR-6770-5p hsa-miR-6771-3p hsa-miR-6773-3p hsa-miR-6776-5p hsa-miR-6777-3p hsa-miR-6778-3p hsa-miR-6778-5p hsa-miR-6779-5p hsa-miR-6780a-5p hsa-miR-6780b-3p hsa-miR-6780b-5p hsa-miR-6783-3p hsa-miR-6784-3p hsa-miR-6785-5p hsa-miR-6786-5p hsa-miR-6787-5p
hsa-miR-6788-5p hsa-miR-6791-3p hsa-miR-6791-5p hsa-miR-6794-5p hsa-miR-6796-3p hsa-miR-6798-3p hsa-miR-6799-5p hsa-miR-6801-3p hsa-miR-6803-5p hsa-miR-6805-5p hsa-miR-6806-3p hsa-miR-6808-5p hsa-miR-6809-3p hsa-miR-6810-3p hsa-miR-6810-5p hsa-miR-6811-3p hsa-miR-6811-5p hsa-miR-6813-5p hsa-miR-6817-5p hsa-miR-6818-5p hsa-miR-6820-5p hsa-miR-6825-5p hsa-miR-6826-3p hsa-miR-6827-3p hsa-miR-6827-5p
hsa-miR-6828-5p hsa-miR-6829-3p hsa-miR-6831-5p hsa-miR-6832-3p hsa-miR-6832-5p hsa-miR-6833-3p hsa-miR-6835-5p hsa-miR-6836-3p hsa-miR-6836-5p hsa-miR-6838-3p hsa-miR-6838-5p hsa-miR-6840-3p hsa-miR-6841-3p hsa-miR-6842-5p hsa-miR-6843-3p hsa-miR-6845-3p hsa-miR-6846-5p hsa-miR-6847-3p hsa-miR-6847-5p hsa-miR-6848-3p hsa-miR-6848-5p hsa-miR-6849-3p hsa-miR-6849-5p hsa-miR-6851-5p hsa-miR-6852-5p
hsa-miR-6856-5p hsa-miR-6857-5p hsa-miR-6858-5p hsa-miR-6859-5p hsa-miR-6860 hsa-miR-6862-3p hsa-miR-6862-5p hsa-miR-6864-3p hsa-miR-6865-3p hsa-miR-6867-5p hsa-miR-6868-3p hsa-miR-6868-5p hsa-miR-6869-5p hsa-miR-6870-5p hsa-miR-6871-5p hsa-miR-6873-3p hsa-miR-6873-5p hsa-miR-6874-5p hsa-miR-6876-5p hsa-miR-6878-5p hsa-miR-6879-3p hsa-miR-6879-5p hsa-miR-6880-5p hsa-miR-6883-5p hsa-miR-6884-5p
hsa-miR-6888-5p hsa-miR-6890-3p hsa-miR-6892-3p hsa-miR-6893-5p hsa-miR-6895-5p hsa-miR-7-1-3p hsa-miR-7-2-3p hsa-miR-7-5p hsa-miR-7106-5p hsa-miR-7107-5p hsa-miR-7109-5p hsa-miR-711 hsa-miR-7110-5p hsa-miR-7111-5p hsa-miR-7151-3p hsa-miR-7151-5p hsa-miR-7153-3p hsa-miR-7154-3p hsa-miR-7155-5p hsa-miR-7158-3p hsa-miR-7160-5p hsa-miR-7161-5p hsa-miR-7162-3p hsa-miR-744-5p hsa-miR-7515
hsa-miR-760 hsa-miR-761 hsa-miR-762 hsa-miR-765 hsa-miR-766-3p hsa-miR-766-5p hsa-miR-769-5p hsa-miR-7703 hsa-miR-7843-5p hsa-miR-7847-3p hsa-miR-7850-5p hsa-miR-7853-5p hsa-miR-7854-3p hsa-miR-7974 hsa-miR-7977 hsa-miR-802 hsa-miR-8054 hsa-miR-8055 hsa-miR-8057 hsa-miR-8064 hsa-miR-8066 hsa-miR-8068 hsa-miR-8073 hsa-miR-8076 hsa-miR-8082
hsa-miR-8085 hsa-miR-8089 hsa-miR-8485 hsa-miR-873-5p hsa-miR-877-5p hsa-miR-885-5p hsa-miR-887-5p hsa-miR-889-3p hsa-miR-891a-3p hsa-miR-892c-3p hsa-miR-9-5p hsa-miR-920 hsa-miR-92a-2-5p hsa-miR-92a-3p hsa-miR-92b-3p hsa-miR-92b-5p hsa-miR-93-5p hsa-miR-935 hsa-miR-939-3p hsa-miR-939-5p hsa-miR-940 hsa-miR-941 hsa-miR-942-5p hsa-miR-944 hsa-miR-98-5p
hsa-miR-99a-3p hsa-miR-99b-3p

microRNA set: lysosomal lumen (GO:0043202)
